# Gestrinone

Organism: Homo sapiens
Source: DSigDB
Evidence: PubChem bioassay activity

Targets (6):
- ESR1 (estrogen receptor 1): Potency 0.0422 uM; Potency 0.2131 uM; Ratio Potency (uM) 0.268062 uM; ER Potency (uM) 19.5704 uM
- NR3C1 (nuclear receptor subfamily 3 group C member 1): Potency 0.379 uM
- NFE2L2 (NFE2 like bZIP transcription factor 2): Ratio Potency (uM) 33.4889 uM
- AR (androgen receptor): Ratio Potency (uM) 0.00268325 uM; Potency 0.0298 uM; Ratio Potency (uM) 1.15344 uM
- NR1H4 (nuclear receptor subfamily 1 group H member 4)
- TDP1 (tyrosyl-DNA phosphodiesterase 1): Potency 9.4411 uM; Potency 13.3359 uM
